Organism: Danio rerio
Source: Gene Ontology annotations
Aspect: biological process
Evidence codes: IBA biological aspect of ancestor; IGI genetic interaction; IMP mutant phenotype; ISS sequence or structural similarity

Genes annotated directly (5):
- apoc2 (apolipoprotein C2): acts upstream of or within, ISS
- mia2 (MIA SH3 domain ER export factor 2): acts upstream of or within, IGI with ZFIN:ZDB-GENO-220512-12 PMID:33439675; IMP PMID:33439675
- mia3 (MIA SH3 domain ER export factor 3): acts upstream of or within, IGI with ZFIN:ZDB-GENO-220512-12 PMID:33439675; IMP PMID:33439675
- surf4 (surfeit 4): involved in, ISS
- vmp1 (vacuole membrane protein 1): acts upstream of or within, IMP PMID:31526472 | involved in, IMP PMID:31526472

Genes annotated directly: involved in, IBA (5):
- apoba (apolipoprotein Ba)
- apobb.1 (apolipoprotein Bb, tandem duplicate 1)
- apobb.2 (apolipoprotein Bb, tandem duplicate 2)
- unc119a1 (unc-119 lipid binding chaperone a1)
- unc119b (unc-119 lipid binding chaperone B)

GO term: lipoprotein transport
The directed movement of any conjugated, water-soluble protein in which the nonprotein group consists of a lipid or lipids, into, out of or within a cell, or between cells, by means of some agent such as a transporter or pore.
Identifier: GO:0042953
Parent terms: is a protein transport; is a lipoprotein localization
